Organism: Homo sapiens
Source: miEAA, GO Annotations indirect mature

microRNAs (453):
hsa-let-7a-2-3p, hsa-let-7a-5p, hsa-let-7b-5p, hsa-let-7c-5p, hsa-let-7d-5p, hsa-let-7e-5p, hsa-let-7f-5p, hsa-let-7g-3p, hsa-let-7g-5p, hsa-let-7i-5p, hsa-miR-100-5p, hsa-miR-101-3p, hsa-miR-103a-3p, hsa-miR-105-5p, hsa-miR-106a-5p, hsa-miR-106b-5p, hsa-miR-10a-5p, hsa-miR-10b-5p, hsa-miR-1193, hsa-miR-1229-3p, hsa-miR-1229-5p, hsa-miR-1237-3p, hsa-miR-1238-3p, hsa-miR-1246, hsa-miR-1247-3p,
hsa-miR-1248, hsa-miR-1255a, hsa-miR-1255b-5p, hsa-miR-1260b, hsa-miR-1263, hsa-miR-1273h-5p, hsa-miR-1276, hsa-miR-1277-5p, hsa-miR-128-1-5p, hsa-miR-128-2-5p, hsa-miR-128-3p, hsa-miR-1289, hsa-miR-129-5p, hsa-miR-1292-5p, hsa-miR-1305, hsa-miR-130a-3p, hsa-miR-130b-3p, hsa-miR-132-3p, hsa-miR-1321, hsa-miR-1343-5p, hsa-miR-137-3p, hsa-miR-143-5p, hsa-miR-144-3p, hsa-miR-146a-5p, hsa-miR-146b-5p,
hsa-miR-1470, hsa-miR-147a, hsa-miR-149-3p, hsa-miR-151a-5p, hsa-miR-151b, hsa-miR-152-5p, hsa-miR-153-3p, hsa-miR-155-5p, hsa-miR-15a-5p, hsa-miR-15b-5p, hsa-miR-16-5p, hsa-miR-17-5p, hsa-miR-1825, hsa-miR-183-5p, hsa-miR-185-5p, hsa-miR-186-5p, hsa-miR-187-3p, hsa-miR-18a-3p, hsa-miR-1908-5p, hsa-miR-190a-3p, hsa-miR-1911-3p, hsa-miR-192-5p, hsa-miR-193b-3p, hsa-miR-194-5p, hsa-miR-195-5p,
hsa-miR-196a-5p, hsa-miR-197-5p, hsa-miR-1976, hsa-miR-198, hsa-miR-199a-5p, hsa-miR-199b-5p, hsa-miR-202-3p, hsa-miR-204-3p, hsa-miR-204-5p, hsa-miR-205-5p, hsa-miR-20a-5p, hsa-miR-20b-5p, hsa-miR-21-5p, hsa-miR-211-5p, hsa-miR-2113, hsa-miR-2117, hsa-miR-215-5p, hsa-miR-218-5p, hsa-miR-22-5p, hsa-miR-222-3p, hsa-miR-224-3p, hsa-miR-24-3p, hsa-miR-26b-5p, hsa-miR-27a-3p, hsa-miR-27b-3p,
hsa-miR-2861, hsa-miR-296-3p, hsa-miR-297, hsa-miR-298, hsa-miR-302b-5p, hsa-miR-302d-5p, hsa-miR-30a-5p, hsa-miR-30b-3p, hsa-miR-30c-1-3p, hsa-miR-30c-2-3p, hsa-miR-3116, hsa-miR-3120-3p, hsa-miR-3122, hsa-miR-3124-3p, hsa-miR-3129-3p, hsa-miR-3132, hsa-miR-3134, hsa-miR-3144-5p, hsa-miR-3150a-3p, hsa-miR-3150b-3p, hsa-miR-3175, hsa-miR-3180-5p, hsa-miR-3186-5p, hsa-miR-3191-5p, hsa-miR-32-5p,
hsa-miR-3202, hsa-miR-320a-3p, hsa-miR-326, hsa-miR-328-3p, hsa-miR-330-5p, hsa-miR-335-3p, hsa-miR-335-5p, hsa-miR-338-3p, hsa-miR-339-5p, hsa-miR-342-5p, hsa-miR-34a-5p, hsa-miR-34c-5p, hsa-miR-3606-5p, hsa-miR-3609, hsa-miR-361-5p, hsa-miR-3620-3p, hsa-miR-3646, hsa-miR-3650, hsa-miR-3662, hsa-miR-3664-3p, hsa-miR-3671, hsa-miR-3672, hsa-miR-3680-3p, hsa-miR-3688-3p, hsa-miR-3689a-3p,
hsa-miR-3689b-3p, hsa-miR-3689c, hsa-miR-3689d, hsa-miR-370-3p, hsa-miR-370-5p, hsa-miR-374c-5p, hsa-miR-377-5p, hsa-miR-382-3p, hsa-miR-383-3p, hsa-miR-3908, hsa-miR-3911, hsa-miR-3913-5p, hsa-miR-3924, hsa-miR-3937, hsa-miR-3974, hsa-miR-423-3p, hsa-miR-424-3p, hsa-miR-424-5p, hsa-miR-4256, hsa-miR-4261, hsa-miR-4270, hsa-miR-4273, hsa-miR-4275, hsa-miR-4277, hsa-miR-4284,
hsa-miR-4287, hsa-miR-4306, hsa-miR-4311, hsa-miR-4314, hsa-miR-4320, hsa-miR-4421, hsa-miR-4428, hsa-miR-4433a-3p, hsa-miR-4434, hsa-miR-4435, hsa-miR-4436b-5p, hsa-miR-4438, hsa-miR-4441, hsa-miR-4445-5p, hsa-miR-4446-5p, hsa-miR-4455, hsa-miR-4458, hsa-miR-4463, hsa-miR-4469, hsa-miR-4471, hsa-miR-448, hsa-miR-4484, hsa-miR-4494, hsa-miR-4495, hsa-miR-4496,
hsa-miR-449b-3p, hsa-miR-4500, hsa-miR-4505, hsa-miR-450a-1-3p, hsa-miR-450b-5p, hsa-miR-4516, hsa-miR-4525, hsa-miR-4531, hsa-miR-4533, hsa-miR-455-3p, hsa-miR-4636, hsa-miR-4641, hsa-miR-4644, hsa-miR-4645-5p, hsa-miR-4646-5p, hsa-miR-4651, hsa-miR-4659a-3p, hsa-miR-4659b-3p, hsa-miR-4664-5p, hsa-miR-4667-3p, hsa-miR-4673, hsa-miR-4677-5p, hsa-miR-4684-5p, hsa-miR-4685-3p, hsa-miR-4695-5p,
hsa-miR-4698, hsa-miR-4706, hsa-miR-4707-5p, hsa-miR-4709-3p, hsa-miR-4713-5p, hsa-miR-4716-3p, hsa-miR-4722-5p, hsa-miR-4728-5p, hsa-miR-4731-5p, hsa-miR-4733-3p, hsa-miR-4735-5p, hsa-miR-4739, hsa-miR-4742-3p, hsa-miR-4749-5p, hsa-miR-4750-3p, hsa-miR-4755-5p, hsa-miR-4756-5p, hsa-miR-4767, hsa-miR-4768-3p, hsa-miR-4771, hsa-miR-4779, hsa-miR-4784, hsa-miR-4786-3p, hsa-miR-4786-5p, hsa-miR-4796-3p,
hsa-miR-484, hsa-miR-485-5p, hsa-miR-486-3p, hsa-miR-486-5p, hsa-miR-490-5p, hsa-miR-491-5p, hsa-miR-493-3p, hsa-miR-497-5p, hsa-miR-498-5p, hsa-miR-499b-5p, hsa-miR-5000-5p, hsa-miR-5006-3p, hsa-miR-500a-5p, hsa-miR-5010-3p, hsa-miR-5010-5p, hsa-miR-5011-3p, hsa-miR-5011-5p, hsa-miR-505-3p, hsa-miR-505-5p, hsa-miR-506-5p, hsa-miR-507, hsa-miR-5093, hsa-miR-510-5p, hsa-miR-513a-5p, hsa-miR-518c-5p,
hsa-miR-519a-3p, hsa-miR-519b-3p, hsa-miR-519c-3p, hsa-miR-519d-3p, hsa-miR-520a-5p, hsa-miR-520c-3p, hsa-miR-522-3p, hsa-miR-525-5p, hsa-miR-526b-3p, hsa-miR-532-3p, hsa-miR-545-5p, hsa-miR-548a-3p, hsa-miR-548ad-3p, hsa-miR-548ah-5p, hsa-miR-548ao-5p, hsa-miR-548ar-3p, hsa-miR-548as-3p, hsa-miR-548av-5p, hsa-miR-548ax, hsa-miR-548az-3p, hsa-miR-548az-5p, hsa-miR-548e-3p, hsa-miR-548f-3p, hsa-miR-548k, hsa-miR-548n,
hsa-miR-548t-5p, hsa-miR-548u, hsa-miR-551b-5p, hsa-miR-557, hsa-miR-5579-5p, hsa-miR-5582-3p, hsa-miR-5583-5p, hsa-miR-5584-3p, hsa-miR-5584-5p, hsa-miR-5586-5p, hsa-miR-562, hsa-miR-567, hsa-miR-5693, hsa-miR-5696, hsa-miR-5699-3p, hsa-miR-5703, hsa-miR-574-5p, hsa-miR-5787, hsa-miR-579-3p, hsa-miR-582-3p, hsa-miR-583, hsa-miR-590-3p, hsa-miR-592, hsa-miR-593-3p, hsa-miR-597-5p,
hsa-miR-605-5p, hsa-miR-607, hsa-miR-6073, hsa-miR-608, hsa-miR-6086, hsa-miR-609, hsa-miR-6133, hsa-miR-6134, hsa-miR-615-3p, hsa-miR-623, hsa-miR-624-5p, hsa-miR-629-3p, hsa-miR-642a-3p, hsa-miR-642b-3p, hsa-miR-644a, hsa-miR-6502-3p, hsa-miR-6504-3p, hsa-miR-651-3p, hsa-miR-6512-3p, hsa-miR-6513-5p, hsa-miR-652-5p, hsa-miR-655-3p, hsa-miR-656-3p, hsa-miR-658, hsa-miR-660-3p,
hsa-miR-660-5p, hsa-miR-663a, hsa-miR-663b, hsa-miR-664b-3p, hsa-miR-665, hsa-miR-670-3p, hsa-miR-6720-5p, hsa-miR-6721-5p, hsa-miR-6730-3p, hsa-miR-6732-3p, hsa-miR-6737-5p, hsa-miR-6739-3p, hsa-miR-6744-5p, hsa-miR-6747-5p, hsa-miR-6748-5p, hsa-miR-6751-5p, hsa-miR-6752-5p, hsa-miR-6753-5p, hsa-miR-6754-5p, hsa-miR-6756-5p, hsa-miR-676-5p, hsa-miR-6763-5p, hsa-miR-6764-3p, hsa-miR-6766-5p, hsa-miR-6767-3p,
hsa-miR-6769a-5p, hsa-miR-6769b-5p, hsa-miR-6770-5p, hsa-miR-6772-5p, hsa-miR-6774-3p, hsa-miR-6776-5p, hsa-miR-6779-5p, hsa-miR-6780a-3p, hsa-miR-6780a-5p, hsa-miR-6781-5p, hsa-miR-6785-5p, hsa-miR-6787-5p, hsa-miR-6788-5p, hsa-miR-6793-5p, hsa-miR-6794-5p, hsa-miR-6799-5p, hsa-miR-6803-5p, hsa-miR-6812-5p, hsa-miR-6818-3p, hsa-miR-6819-5p, hsa-miR-6820-5p, hsa-miR-6824-3p, hsa-miR-6825-5p, hsa-miR-6832-3p, hsa-miR-6835-3p,
hsa-miR-6835-5p, hsa-miR-6838-5p, hsa-miR-6842-5p, hsa-miR-6847-5p, hsa-miR-6849-3p, hsa-miR-6851-5p, hsa-miR-6861-5p, hsa-miR-6864-3p, hsa-miR-6867-3p, hsa-miR-6867-5p, hsa-miR-6868-3p, hsa-miR-6870-5p, hsa-miR-6871-5p, hsa-miR-6875-3p, hsa-miR-6881-3p, hsa-miR-6883-5p, hsa-miR-6884-5p, hsa-miR-6890-5p, hsa-miR-6891-5p, hsa-miR-6893-3p, hsa-miR-6895-3p, hsa-miR-7106-5p, hsa-miR-7108-5p, hsa-miR-7110-5p, hsa-miR-7111-3p,
hsa-miR-7113-3p, hsa-miR-7113-5p, hsa-miR-7153-5p, hsa-miR-7156-5p, hsa-miR-7161-5p, hsa-miR-744-5p, hsa-miR-758-3p, hsa-miR-765, hsa-miR-7844-5p, hsa-miR-7847-3p, hsa-miR-7853-5p, hsa-miR-7977, hsa-miR-8054, hsa-miR-8059, hsa-miR-8064, hsa-miR-8485, hsa-miR-877-3p, hsa-miR-887-5p, hsa-miR-922, hsa-miR-92a-2-5p, hsa-miR-92a-3p, hsa-miR-92b-3p, hsa-miR-93-5p, hsa-miR-935, hsa-miR-939-5p,
hsa-miR-944, hsa-miR-96-5p, hsa-miR-98-5p

microRNA set: dendritic shaft (GO:0043198)
